Transcription factor: LHX3 (LIM homeobox 3)
Species: Homo sapiens
Database: ChEA3 tissue library, heart
Content: genes co-expressed with the factor in samples of this tissue

Co-expressed genes (300):
CH17-38B12.4 HMGB1P42 RP11-393K19.1 POU5F1P2 PFN3 MTCO1P43 PIEZO1P2 KRTAP4-5 RP3-416J7.1 RP11-197O8.1 RP11-33E15.1 RP11-745K9.2 TCP11X3P RP11-223J15.2 ACTR3BP1 RP4-775C13.3 RAB9BP1 KATNBL1P4 RP1-152L7.9 FTLP19 RP3-431P23.2 SLC20A1P3 WASF5P IGFL1P2 AARS1P1
AC009965.1 AC124944.4 AF254982.2 AP000244.11 CDY6P CFTRP3 CH17-132F21.4 CST2P1 CTD-2011G17.1 CTD-2535P7.2 CTD-3020H12.3 CYCSP22 CYP2C61P GU182353.1 IGHV3OR16-10 IGLVVI-25-1 KRT128P KRTAP8-3P MED28P4 MTCYBP5 NPS OR10T2 OR4K5 OR52J3 OR5BN1P
OR7G3 OR8U1 PIGPP4 POU5F1P7 PPIAP17 PRR21 RBM22P7 RP1-90J4.2 RP11-1137G4.4 RP11-113D6.3 RP11-154D9.1 RP11-163O19.10 RP11-281H11.2 RP11-285A15.1 RP11-296L20.1 RP11-323K10.1 RP11-344A7.1 RP11-407A16.8 RP11-44K6.5 RP11-488I4.2 RP11-528M18.3 RP11-536C10.21 RP11-589M2.1 RP11-726G23.6 RP11-796L2.1
RP11-80F22.16 RP13-643D4.1 RP3-357I16.1 RPS29P24 RPS29P25 TRIM60P16 VENTXP2 XXBAC-BPG13B8.11 AC003958.6 LRRC34P1 RP11-1079J22.1 AC073464.6 CTD-2336O2.2 DEFA7P IGHV3-29 RP11-408E5.6 AC062022.1 AC112719.1 RP11-492C2.1 RAB28P3 OR4Q2 RP11-740C1.2 RP3-358H7.1 UBE2D3P4 ACTR3BP5
OR4F6 OR7E160P RP11-715F10.6 RP3-455E7.1 RP11-56P9.6 GAPDHP53 PRAMEF22 RPSAP35 SPATA31A1 ELL2P3 OR4K3 RP4-614C10.5 OR4A50P DEFB126 NACAP6 VN1R32P RP11-222O23.1 NUP210P1 FKBP4P8 CTD-2026D23.1 RP3-378P9.2 RP11-559N14.6 ZNF101P1 RP11-10A7.1 RP11-12N13.2
BIRC8 ANHX CTD-2351A8.1 RP11-108N13.1 GUSBP12 LL22NC03-23C6.12 LL22NC03-30E12.11 MAGEA7P AC009963.4 RP11-535I24.2 HNRNPRP2 OR1I1 RCC2P2 PGBD4P2 DAMA-236L13.19 MRPL57P6 STMN1P2 AC007326.9 RP11-536C10.20 RP1-151B14.9 IGLVI-56 VN1R35P XGY1 RP11-18B16.1 CPXCR1
OR11G1P MTND2P6 SNX33P1 RPS6P23 KRT127P AL133475.1 TXNL1P1 RP11-472F19.1 OR5J1P RP11-267C16.2 OR11H5P OR4E2 OR4A21P RP11-403N16.5 MRPS18BP2 RP11-467M13.2 RP11-680G24.1 TPMTP4 RP11-638D14.1 RPL12P5 IZUMO3 FMO11P RP11-109E12.4 RP11-368E13.1 ZCCHC13
RP11-10A14.8 LCE1D MRPS21P2 NOTCH2P1 AJ239321.3 RP11-45D17.1 RP11-395B20.2 REXO1L3P RP11-108M12.2 RP11-1113C11.2 KRTAP3-2 RP11-114H7.2 SGO1P2 OR6C72P RP11-344N17.9 MT4 RBMY2EP RP11-358N4.6 NTF6A DADB-110M10.7 XXBAC-BPG32J3.19 RP11-587P21.1 AC003045.1 MED15P6 RP11-510N19.3
RP1-90J20.14 DEFB112 OR5M4P RP11-737F10.1 SSX9P TXNP3 RP11-46D6.4 RP11-315O8.1 RP3-468B3.4 APOOP2 OR10AG1 AC010468.3 HSPD1P21 RPL30P16 USP9YP26 OR4E1 BPY2DP OR2V2 RP11-303G3.10 RP11-467L19.6 DASS-312M4.10 RP11-109F19.1 RPS17P17 RP13-313G19.2 RP11-84O12.3
KRTAP9-2 RP11-457D20.1 RP11-829H16.1 RPL5P2 OR7E8P NMNAT1P4 FAM90A10 EEF1A1P37 MARK2P11 TEX13A MROH4P OR14I1 MTND3P19 OR5H1 OR5M8 OR8J1 RP11-247C2.1 RP11-697E23.1 RP11-712C7.2 TRMT112P1 CHMP1AP1 AC098592.6 IFNWP18 RP3-437C15.2 AF238378.7
SIAH1P1 RP11-227H4.1 AC011753.6 ERVW-2 LA16C-60G3.6 RP11-19N8.6 SIGLEC28P TRIM64C IFNA2 RPS20P23 EIF4EP4 SCGB2A1 AC006366.3 AK4P5 OR8H2 RP11-416K24.1 RP11-626I20.2 TRAPPC2P7 RP11-570J4.2 ZNF736P1Y AC024361.1 RP11-679I18.4 VN1R92P AC009237.4 AC018892.8
KRTAP27-1 PYY3 CTD-2347I17.1 UGT1A13P TBC1D3P7 B3GNT2P1 HSPE1P23 RBPJP7 FTLP4 OR6K6 OR7E1P AC007967.3 OR11H12 RBMY1A1 RBMY1D RP11-428G5.1 CCDC166 OR5AC2 CTC-369M3.1 OR2G3 RP11-146P2.1 RPS3AP52 AP000445.2 SPPL2C OSBPL9P5
